microRNA set: CSRP2BP
Species: Homo sapiens
Database: miEAA, NPInter mature

microRNAs (12):
- hsa-miR-655-3p
- hsa-miR-3169
- hsa-miR-767-3p
- hsa-miR-9-3p
- hsa-miR-92a-1-5p
- hsa-miR-591
- hsa-miR-518a-3p
- hsa-miR-217-5p
- hsa-miR-492
- hsa-miR-1178-3p
- hsa-miR-527
- hsa-miR-130b-3p
